GOMF_HISTONE_H3K9_TRIMETHYLTRANSFERASE_ACTIVITY
Homo sapiens, MSigDB 2026.2.Hs, GO molecular function

histone H3K9 trimethyltransferase activity

Exact source: GO:0140949

Members (5):
- EHMT1 (euchromatic histone lysine methyltransferase 1)
- PRDM9 (PR/SET domain 9)
- SETDB1 (SET domain bifurcated histone lysine methyltransferase 1)
- SUV39H1 (SUV39H1 histone lysine methyltransferase)
- SUV39H2 (SUV39H2 histone lysine methyltransferase)
